Organism: Mus musculus
Source: MSigDB 2026.2.Mm, Mammalian Phenotype Ontology

Members (20):
- C9orf72 (C9orf72, member of C9orf72-SMCR8 complex)
- Cdkn1a (cyclin dependent kinase inhibitor 1A)
- Ctnnb1 (catenin beta 1)
- Cxcr2 (C-X-C motif chemokine receptor 2)
- Cxcr5 (C-X-C motif chemokine receptor 5)
- Ikzf1 (IKAROS family zinc finger 1)
- Il6st (interleukin 6 signal transducer)
- Il7 (interleukin 7)
- Lta (lymphotoxin A)
- Ltb (lymphotoxin B)
- Map3k14 (mitogen-activated protein kinase kinase kinase 14)
- Nfkb2 (nuclear factor of kappa light polypeptide gene enhancer in B cells 2, p49/p100)
- Polb (polymerase (DNA directed), beta)
- Prkch (protein kinase C, eta)
- Ptger1 (prostaglandin E receptor 1 (subtype EP1))
- Rag2 (recombination activating gene 2)
- Tbxa2r (thromboxane A2 receptor)
- Tnf (tumor necrosis factor)
- Tnfsf11 (tumor necrosis factor (ligand) superfamily, member 11)
- Traf3ip2 (TRAF3 interacting protein 2)

Gene list: MP_ABNORMAL_CERVICAL_LYMPH_NODE_MORPHOLOGY
any structural anomaly of the lymph nodes found near the neck and shoulders
Exact source: MP:0002351
